Organism: Mus musculus
Source: PathWhiz, Enrichment Map gene sets
Note: members projected from human orthologs

Genes (9):
Cdo1, Mpst, Got1, Gclm, Cth, Ctns, Gclc, Ldha, Cars1

Pathway: Cystinosis, Ocular Nonnephropathic
Identifier: PW000699
